MAF (MAF bZIP transcription factor)
Homo sapiens, ChEA3 tissue library, colon

Content: genes co-expressed with the factor in samples of this tissue

Co-expressed genes (300):
ACE ENPEP SLC15A1 ALDOB MEP1B SLC5A12 SLC6A4 MGAM ACE2 SLC13A1 MS4A10 SLC5A1 PLB1 GBA3 SLC2A2 MTTP HNF4G FABP2 CPO APOB EMB SLC6A19 CYP3A4 XPNPEP2 SLC28A1
SLC7A9 SLC10A2 NTS SELENOP SI SLC17A8 KCNJ13 AADAC CUBN C17orf78 SLC5A9 FMO1 CYBRD1 CPS1 G6PC1 MME ADGRG7 APOA4 CNDP2 RBP2 RP11-407N17.3 CLUHP6 CTD-2085J24.5 CREB3L3 SLC3A1
CYP2C19 DPEP1 GPD1 OTC DPP4 MALRD1 TM4SF20 NLRP6 CCL25 CYP2C18 SOX6 MYO1A NAALADL1 DAB1 CYP2C58P ABCG8 LIPA GSTA1 MEP1A RP11-575G13.3 RP11-188P8.3 SLC5A4 ANPEP SLC23A1 DEFA6
ASAH2 OAT NR1H4 FBP1 PIK3C2G RP11-265G8.3 EPB41L3 FAM151A KHK GCNT4 PDK4 COL6A5 SLC46A3 TMEM252 SLC1A1 STK17B SOWAHA MGAT4A PRKG2 KAT2B SMIM24 RP11-400G3.5 GATA5 GATM OIT3
DPYD C1orf115 SLC2A5 MTND4P20 NDFIP1P1 DEFA5 GK MS4A8 RP11-132E11.3 GIPC2 NAT8B CDHR2 PCK2 APOL6 IYD ABCG5 A1CF MDFIC MAN1A1 ERICH4 PEPD ERAP1 FABP6 ADGRL3 CPA2
SLC52A1 RP11-132E11.4 LIFR SESN3 MYRFL CHN2 ACSL5 BTNL2 ALPI LPGAT1 HSD17B11 SEMA6D TREH CTSO CLDN15 SCIN MS4A18 REG3G PLXDC2 SGK1 MGAT3 PLA2G12B SULT1E1 RAB8B TMEM236
SLC5A11 ITM2B CYP2C9 ECM2 SFRP5 ENPP7 CA13 NR3C1 MATN2 RNF19A GVINP1 CYP4F2 SULT2A1 TRAJ17 IGSF23 IL7R CYP4V2 FKBP5 TRAJ12 RAB30 ABCG2 SLC34A3 ENPP3 RESF1 CYP2D6
FOLH1 PCGF5 SUSD6 XRN1 TMEM220 ENTPD7 HAPLN4 HECA SLC30A4 CIDEB TRAJ39 FGL2 PLD1 TRAJ19 HTR4 SUSD2 CNOT6L CD302 NCOA1 STAT3 A2M VNN1 PRAP1 CFH CYP27A1
RPS29P12 MAOA AC092580.2 ATOSA GDA HLA-DRB1 PMP22 ACY3 EIF4E3 ITLN2 SOS1 NPY6RP CCDC152 ENPP2 DGAT1 ADAMDEC1 SNRK PAG1 LPIN2 HPSE2 COL14A1 PLEKHS1 MTND4P19 PCK1 APOC3
AC007325.2 SKIL CMIP GRAMD1C STAB1 CYB5A KLF9 ITGA9 TP53INP1 IL1R1 CBLB FAM3B H6PD SLC34A2 SLC36A1 GCNT1 TBC1D9 LPAR6 AGMO PTGR1 CD84 SEC24A GMFBP1 ZEB2 ERBIN
ABCA5 PCMTD1 PDGFRA PIK3CG CHL1 RALGPS1 ATRN CASP10 BMP5 NUDT16 PREX2 VCAM1 APOA1 RP1-66H9.1 SIDT2 LRRC66 SFMBT2 TNXB GCNT2 CPEB4 PBLD PELI2 TRAJ25 PHLPP2 BMF
ITGA4 BTG1 RNF213 PRDM2 TKFC UNC5D PKLR MTARC2 REG3A PNRC1 TIAM2 IKZF3 EPS15 IL13RA1 PGRMC2 C2 C1S BDH2 SLC4A7 ADH1B UBE2V2P1 RP11-459D22.1 CXCL12 ESRRG CYP3A5
